CCR5 chemokine receptor binding
Sus scrofa, Gene Ontology annotations

Binding to a CCR5 chemokine receptor.

Identifier: GO:0031730
Parent terms: is a CCR chemokine receptor binding
Aspect: molecular function
Evidence codes: IBA biological aspect of ancestor

Genes annotated directly (1):
- NES (nestin): enables, IBA
